# FAS-related autoimmune lymphoproliferative immune disorder

Organism: Homo sapiens
Source: GenCC gene-disease validity submissions

Genes (1):
- FAS (Fas cell surface death receptor): definitive (semidominant, ClinGen) PMID:1910678 PMID:8700897

Identifier: MONDO:1060194
